Organism: Rattus norvegicus
Source: Rat Genome Database disease ontology annotations
Evidence codes: ISO sequence orthology; ISS sequence or structural similarity

Genes annotated directly (6):
- Rai1 (retinoic acid induced 1): ISO from ClinVar PMID:25741868
- Otof (otoferlin): ISO from CTD; ISO from OMIM; ISO from ClinVar PMID:10192385; 9 more
- Slc17a8 (solute carrier family 17 member 8): ISO from ClinVar PMID:27068579
- Coq8a (coenzyme Q8A): ISO from ClinVar PMID:24218524
- Myo15a (myosin XVA): ISO from ClinVar PMID:25741868
- H1f4 (H1.4 linker histone, cluster member): ISO from ClinVar PMID:25081361

Genes annotated directly: ISO from ClinVar (4):
Cep135 Diaph1 Slc52a2 Tbc1d24

Disease: autosomal recessive nonsyndromic deafness 9
An autosomal recessive nonsyndromic deafness that is characterized by prelingual onset with usually severe to profound, stable hearing loss and has material basis in mutation in the OTOF gene on chromosome 2p23.
Identifier: DOID:0110535
Synonyms: AUDITORY NEUROPATHY SPECTRUM DISORDER; autosomal recessive deafness 9; AUTOSOMAL RECESSIVE NONSYNDROMIC HEARING LOSS 9; DFNB9; NEUROSENSORY NONSYNDROMIC RECESSIVE DEAFNESS 9; NRSD9
Parent terms: is a autosomal recessive nonsyndromic deafness; is a Auditory Neuropathy
